PHF2
Homo sapiens, Harmonizome dataset Pathway Commons Protein-Protein Interactions

PHD finger protein 2. This gene encodes a protein which contains a zinc finger-like PHD (plant homeodomain) finger, distinct from other classes of zinc finger motifs, and a hydrophobic and highly conserved domain. The PHD finger shows the typical Cys4-His-Cys3 arrangement. PHD finger genes are thought to belong to a diverse group of transcriptional regulators possibly affecting eukaryotic gene expression by influencing chromatin structure. [provided by RefSeq, Jul 2008] (NCBI Entrez Gene Database, 5253)

Link: http://www.ncbi.nlm.nih.gov/gene/5253
Set type: interacting protein
Association: protein-protein associations from low-throughput or high-throughput protein-protein interaction data
Measurement: association by data aggregation

Genes (7):
CHEK1, H3C15, UBC, HNF1A, SH3GL2, H3C2, H3-4
